Relations of Saccharomyces cerevisiae MRX4 in curated interaction databases, through Pathway Commons

MRX4 interacts with CCR4 (BioGRID) [PMID 29158339]; COX20 (BioGRID) [PMID 27550809]; SSA1 (IntAct) [PMID 19536198]; SSA2 (IntAct) [PMID 19536198]; TOM1 (BioGRID) [PMID 27552055].